Relations of Homo sapiens PTN in curated interaction databases, through Pathway Commons

PTN interacts with ACTB (HPRD) [PMID 9739080]; ALG3 (HPRD) [PMID 16169070]; ALK (DIP/BioGRID/HPRD) [PMID 1848244, 11278720]; APOBEC3G (IntAct/BioGRID/HPRD) [PMID 16169070]; ARIH2 (IntAct/BioGRID/HPRD) [PMID 16169070]; ARL15 (IntAct/BioGRID/HPRD) [PMID 16169070]; ASPH (IntAct/BioGRID) [PMID 32296183]; ATP5F1C (IntAct/BioGRID/HPRD) [PMID 16169070]; ATRX (IntAct/BioGRID/HPRD) [PMID 16169070]; BAG6 (BioGRID) [PMID 21988832]; BARD1 (BIND/IntAct/BioGRID/HPRD) [PMID 15383276]; BCCIP (IntAct/BioGRID/HPRD) [PMID 16169070]; BCL2L1 (IntAct/BioGRID) [PMID 21900206]; BLOC1S1 (IntAct/BioGRID/HPRD) [PMID 16169070]; BMI1 (BioGRID/HPRD) [PMID 16169070]; BTBD2 (IntAct/BioGRID/HPRD) [PMID 16169070]; C11orf58 (IntAct/BioGRID) [PMID 21900206]; C7orf25 (IntAct/BioGRID) [PMID 21900206]; CAAP1 (IntAct/BioGRID/HPRD) [PMID 16169070]; CACNB4 (IntAct/BioGRID/HPRD) [PMID 16169070]; CAPZB (IntAct/BioGRID/HPRD) [PMID 16169070]; CDH10 (IntAct/BioGRID/HPRD) [PMID 16169070]; CDK2AP2 (HPRD) [PMID 16169070]; CDK5RAP2 (IntAct/BioGRID/HPRD) [PMID 16169070]; CGA (IntAct/BioGRID/HPRD) [PMID 16169070].
PTN interacts with CHD3 (BIND/IntAct/BioGRID/HPRD) [PMID 15383276, 16169070]; COX6C (IntAct/BioGRID/HPRD) [PMID 16169070]; CRCT1 (IntAct/BioGRID/HPRD) [PMID 16169070]; CRELD1 (IntAct/BioGRID/HPRD) [PMID 16169070]; CSTA (IntAct/HPRD) [PMID 16169070]; CTNNB1 (BioGRID) [PMID 10706604]; CWF19L2 (BioGRID) [PMID 33961781]; CYP2E1 (BioGRID) [PMID 21988832]; DNAJB11 (IntAct/BioGRID/HPRD) [PMID 16169070, 21900206]; DUSP12 (IntAct/BioGRID/HPRD) [PMID 16169070]; EIF3F (IntAct/BioGRID/HPRD) [PMID 16169070]; EVA1A (IntAct/BioGRID/HPRD) [PMID 16169070]; FEZ1 (BIND/IntAct/BioGRID/HPRD) [PMID 15383276]; FTL (IntAct/BioGRID/HPRD) [PMID 16169070]; GADD45A (IntAct/BioGRID) [PMID 21900206]; GADD45G (BIND/IntAct/BioGRID/HPRD) [PMID 15383276]; GIPC2 (IntAct/BioGRID/HPRD) [PMID 16169070]; GLYAT (IntAct/BioGRID/HPRD) [PMID 16169070]; GPD1 (IntAct/BioGRID/HPRD) [PMID 16169070]; GPRASP2 (BIND/IntAct/BioGRID) [PMID 15383276]; GSDME (IntAct/BioGRID/HPRD) [PMID 16169070]; GSK3B (IntAct/BioGRID) [PMID 21900206]; GSTP1 (IntAct/BioGRID/HPRD) [PMID 16169070]; GTF2F1 (IntAct/BioGRID/HPRD) [PMID 16169070]; HGH1 (IntAct/BioGRID/HPRD) [PMID 16169070].
PTN interacts with HSPBAP1 (IntAct/BioGRID/HPRD) [PMID 16169070]; ITGAM (IntAct) [PMID 28939773]; ITGAV (BioGRID) [PMID 19141530]; ITGB3 (BioGRID) [PMID 19141530]; ITSN2 (IntAct/BioGRID/HPRD) [PMID 16169070]; KLK6 (IntAct) [PMID 32814053]; KPNB1 (BIND/IntAct/BioGRID/HPRD) [PMID 15383276]; LAMA4 (IntAct/BioGRID/HPRD) [PMID 16169070]; LUC7L2 (IntAct/BioGRID/HPRD) [PMID 16169070]; MAD2L1BP (IntAct/BioGRID/HPRD) [PMID 16169070]; MAPT (IntAct) [PMID 35063084]; MKKS (IntAct/BioGRID/HPRD) [PMID 16169070]; MLLT3 (IntAct/BioGRID/HPRD) [PMID 16169070]; MRPL44 (IntAct/BioGRID) [PMID 21900206]; MSX2 (BioGRID) [PMID 35356984]; MYCBP (IntAct/BioGRID/HPRD) [PMID 16169070]; NAP1L5 (IntAct/BioGRID/HPRD) [PMID 16169070]; NCAN (HPRD) [PMID 9507007]; NEK6 (BioGRID) [PMID 20873783]; NUDT21 (IntAct/BioGRID) [PMID 21900206]; P4HB (IntAct/BioGRID/HPRD) [PMID 16169070]; PFDN1 (IntAct/BioGRID) [PMID 21900206]; PIAS4 (BIND/IntAct/BioGRID/HPRD) [PMID 15383276]; PLXNB2 (IntAct/BioGRID/HPRD) [PMID 16169070]; PMF1 (IntAct/BioGRID/HPRD) [PMID 16169070].
PTN interacts with PPP2CA (IntAct/BioGRID/HPRD) [PMID 16169070]; PRKACA (IntAct) [PMID 32814053]; PSMB10 (IntAct/BioGRID/HPRD) [PMID 16169070]; PSMD11 (IntAct/BioGRID/HPRD) [PMID 16169070]; PSMD2 (IntAct/BioGRID/HPRD) [PMID 16169070]; PTPRB (BioGRID) [PMID 25644401]; PTPRS (IntAct/BioGRID/HPRD) [PMID 16169070]; PTPRZ1 (BioGRID/HPRD) [PMID 10706604, 25644401]; RACK1 (IntAct/BioGRID/HPRD) [PMID 16169070]; RBM23 (BioGRID/HPRD) [PMID 16169070]; RIT1 (IntAct/BioGRID) [PMID 16169070]; RPLP1 (IntAct/BioGRID/HPRD) [PMID 16169070]; SAT1 (IntAct/BioGRID/HPRD) [PMID 16169070]; SDC1 (HPRD) [PMID 7592855]; SDC3 (HPRD) [PMID 8175719]; SERPINH1 (IntAct) [PMID 32814053]; SGSM2 (IntAct/BioGRID/HPRD) [PMID 16169070]; SGTA (IntAct/BioGRID/HPRD) [PMID 16169070, 21988832]; SLC25A36 (IntAct/BioGRID/HPRD) [PMID 16169070]; SNCAIP (IntAct/BioGRID/HPRD) [PMID 16169070]; SPIN1 (IntAct/HPRD) [PMID 16169070]; SSR1 (IntAct/BioGRID/HPRD) [PMID 16169070]; STC2 (IntAct/BioGRID/HPRD) [PMID 16169070]; SUPT7L (IntAct/BioGRID/HPRD) [PMID 16169070]; TAC3 (IntAct/BioGRID/HPRD) [PMID 16169070].
PTN interacts with TAF1D (IntAct/BioGRID/HPRD) [PMID 16169070, 21900206]; TBRG4 (IntAct/BioGRID) [PMID 16169070]; TGFBR2 (IntAct) [PMID 32814053]; TOMM20 (IntAct/BioGRID/HPRD) [PMID 16169070]; TP53BP2 (IntAct/BioGRID/HPRD) [PMID 16169070]; TRIM67 (BioGRID) [PMID 36215168]; TSC22D1 (BioGRID) [PMID 21988832]; TXNDC9 (IntAct/BioGRID/HPRD) [PMID 16169070]; UBQLN1 (BioGRID) [PMID 21988832]; UBQLN4 (IntAct/BioGRID/HPRD) [PMID 16169070, 16713569]; UTP3 (IntAct/BioGRID/HPRD) [PMID 16169070]; WASHC3 (IntAct/BioGRID/HPRD) [PMID 16169070]; WFDC2 (IntAct/BioGRID/HPRD) [PMID 16169070].